Organism: Homo sapiens
Source: Harmonizome dataset GO Molecular Function Annotations 2015
Set type: molecular function

Genes (137):
AKAP11 ANAPC4 ANAPC5 ANAPC7 ANKLE2 AP3B1 ARPP19 ATP2B4 BAD BCL2 CARHSP1 CDC27 CDH1 CDH2 CDH5 CDKN1B CHCHD3 CNST CRY1 CRY2 CSF1R CSK CSRNP2 CTNNB1 CTSC
CTTNBP2NL DAB2IP DLG1 DLG3 DLG4 DZIP3 EGFR EIF2AK3 ELFN1 ELFN2 ELL ENSA ERBB2 FBXL2 FCRL6 FER FLT4 FOXO1 GCK GRB2 GRIN3A HSP90B1 IGBP1 IQGAP1 IRS2
ITGA1 JAK1 JAK3 JUP KCNN4 KCNQ1 LCK LILRB1 MAGI2 MAP2K7 MAP3K5 MAPK1 MAPK3 MAST2 MASTL MET MVP MYOZ2 NEK2 NHERF1 NHERF2 PARD3 PHACTR1 PHACTR3 PHACTR4
PIK3R1 PIK3R2 PPARA PPARG PPME1 PPP1R15A PPP1R16B PPP1R18 PPP1R21 PPP1R26 PPP1R27 PPP1R35 PPP1R36 PPP1R37 PPP1R3C PPP1R3F PPP1R3G PPP1R9B PPP3CB PPP6R1 PPP6R3 PSTPIP1 PTPA RACK1 ROS1
RPA2 SAXO4 SBF2 SFI1 SH2D4A SH3GL1 SH3RF2 SH3YL1 SHOC2 SKAP1 SLC9A1 SMAD2 SMAD3 SMG5 SMG7 SNX3 SOD1 SPHK1 SPRED1 SPTBN4 STAT3 STAT5B STAT6 STAU1 STRN
STRN3 STRN4 STX17 SYTL2 TP53 TPRN TRAF2 TRPC4AP TSC2 VCP VRK3 WNK1

Gene list: phosphatase binding
Interacting selectively and non-covalently with any phosphatase. (Gene Ontology, GO_0019902)
Link: http://amigo.geneontology.org/amigo/term/GO:0019902
